microRNA set: SUPT20H
Species: Homo sapiens
Database: miEAA, NPInter mature

microRNAs (53):
hsa-miR-103a-2-5p, hsa-miR-130a-3p, hsa-miR-142-3p, hsa-miR-21-3p, hsa-miR-214-5p, hsa-miR-22-3p, hsa-miR-23a-3p, hsa-miR-23b-3p, hsa-miR-23c, hsa-miR-27b-3p, hsa-miR-3167, hsa-miR-320b, hsa-miR-320c, hsa-miR-320d, hsa-miR-326, hsa-miR-330-3p, hsa-miR-338-3p, hsa-miR-339-5p, hsa-miR-33a-3p, hsa-miR-33b-3p, hsa-miR-340-5p, hsa-miR-370-3p, hsa-miR-374a-3p, hsa-miR-374b-3p, hsa-miR-376b-3p,
hsa-miR-378a-5p, hsa-miR-378b, hsa-miR-378c, hsa-miR-378d, hsa-miR-378e, hsa-miR-378f, hsa-miR-378h, hsa-miR-378i, hsa-miR-422a, hsa-miR-423-5p, hsa-miR-425-5p, hsa-miR-4782-5p, hsa-miR-485-3p, hsa-miR-486-3p, hsa-miR-489-3p, hsa-miR-493-5p, hsa-miR-494-3p, hsa-miR-495-3p, hsa-miR-5590-3p, hsa-miR-5688, hsa-miR-590-3p, hsa-miR-615-3p, hsa-miR-665, hsa-miR-670-5p, hsa-miR-6893-3p,
hsa-miR-760, hsa-miR-892c-3p, hsa-miR-9-5p
